loss of viability in stationary phase (part 4 of 4)
Schizosaccharomyces pombe, PomBase single-locus phenotype annotations

A cell population phenotype in which a smaller than normal proportion of cells in the population remains viable after entering stationary phase.

Identifier: FYPO:0000245
Synonyms: decreased longevity; decreased viability in stationary phase; loss of cell population viability in stationary phase; reduced viability in stationary phase
Parent terms: is a abnormal phenotype; is a cell population viability
Child terms with annotated genes: loss of viability in stationary phase upon glucose starvation (39); loss of viability in stationary phase following entry from mitotic G2 phase (3); loss  of viability in stationary phase upon phosphate starvation (1); loss of viability in stationary phase upon sulfur starvation (1)

Genes whose perturbation gives this phenotype, continued:
- rps502: rps502delta (deletion, cell growth assay) PMID:34250083
- npr2: npr2delta (deletion, cell growth assay) PMID:34250083
- ofd1: ofd1delta (deletion, cell growth assay) PMID:34250083
- tif51: tif51delta (deletion, cell growth assay) PMID:34250083
- ubc1: ubc1delta (deletion, cell growth assay) PMID:34250083; ubc1delta (deletion, competitive growth assay) PMID:35820914
- mre11: mre11delta (deletion, cell growth assay) PMID:34250083
- pex7: pex7delta (deletion, competitive growth assay) PMID:35820914
- adn2: adn2delta (deletion, cell growth assay) PMID:34250083
- pro1: pro1delta (deletion, cell growth assay) PMID:34250083
- SPOM_SPBC27B12.07: SPBC27B12.07delta (deletion, cell growth assay) PMID:34250083
- mug15: mug15delta (deletion, competitive growth assay) PMID:35820914
- tps1: tps1delta (deletion, cell growth assay) PMID:34250083
- shg1 (Set1C complex subunit Shg1): shg1delta (deletion, competitive growth assay) PMID:35820914
- trm61: trm61delta (deletion, cell growth assay) PMID:34250083
- rad55: rad55delta (deletion, cell growth assay) PMID:34250083
- mug117: mug117delta (deletion, cell growth assay) PMID:34250083
- cuf1: cuf1delta (deletion, cell growth assay) PMID:34250083
- vps901 (guanine nucleotide exchange factor Vps901): vps901delta (deletion, cell growth assay) PMID:34250083
- trm140: trm140delta (deletion, cell growth assay) PMID:34250083
- nur1: nur1delta (deletion, cell growth assay) PMID:34250083
- coq5: coq5delta (deletion, cell growth assay) PMID:34250083; coq5delta (deletion, cell growth assay) PMID:24911838
- met3: met3delta (deletion, cell growth assay) PMID:34250083
- hip1: hip1delta (deletion, cell growth assay) PMID:34250083
- mrh5: mrh5delta (deletion, cell growth assay) PMID:34250083
- chp1: chp1delta (deletion, cell growth assay) PMID:34250083
- lsk1: lsk1delta (deletion, cell growth assay) PMID:34250083
- vps1: vps1delta (deletion, cell growth assay) PMID:34250083
- mug123: mug123delta (deletion, cell growth assay) PMID:34250083
- med10: med10delta (deletion, competitive growth assay) PMID:35820914
- mmp1: mmp1delta (deletion, cell growth assay) PMID:34250083
- coa5 (cytochrome c oxidase assembly protein Coa5): coa5delta (deletion, cell growth assay) PMID:34250083
- mef2: gfm2delta (deletion, cell growth assay) PMID:34250083; gfm2delta (deletion, cell growth assay) PMID:34984977
- tlg2: tlg2delta (deletion, cell growth assay) PMID:34250083
- gmh5: gmh5delta (deletion, cell growth assay) PMID:34250083
- cys11: cys11delta (deletion, cell growth assay) PMID:34250083
- SPOM_SPAC1687.07: SPAC1687.07delta (deletion, cell growth assay) PMID:34250083
- apn2: apn2delta (deletion, cell growth assay) PMID:34250083
- ubc14: ubc14delta (deletion, cell growth assay) PMID:34250083
- hot15: hot15delta (deletion, competitive growth assay) PMID:35820914
- SPOM_SPAPB2C8.01: pfl10delta (deletion, competitive growth assay) PMID:35820914
- SPOM_SPCC191.01: SPCC191.01delta (deletion, cell growth assay) PMID:34250083
- fig4: fig4delta (deletion, cell growth assay) PMID:34250083
- ebp1: ebp1delta (deletion, cell growth assay) PMID:34250083
- idh1: idh1delta (deletion, cell growth assay) PMID:34250083
- rhp14: rhp14delta (deletion, cell growth assay) PMID:34250083
- rhp1602: rhp1602delta (deletion, competitive growth assay) PMID:35820914
- atg11 (autophagy associated protein kinase regulator Atg11): atg11delta (deletion, cell growth assay) PMID:34250083
- SPOM_SPAC2C4.08: SPAC2C4.08delta (deletion, competitive growth assay) PMID:35820914
- hel2: rqt1delta (deletion, cell growth assay) PMID:34250083
- rpl2102: rpl2102delta (deletion, cell growth assay) PMID:34250083
- hip4: hip4delta (deletion, cell growth assay) PMID:34250083
- exo2 (exonuclease II Exo2): exo2delta (deletion, cell growth assay) PMID:8781170
- elf1: elf1delta (deletion, cell growth assay) PMID:34250083
- gcn5: gcn5delta (deletion, cell growth assay) PMID:34250083
- SPOM_SPAC1B3.02C: SPAC1B3.02cdelta (deletion, cell growth assay) PMID:34250083
- SPOM_SPBC1861.05: SPBC1861.05delta (deletion, cell growth assay) PMID:34250083; SPBC1861.05delta (deletion, competitive growth assay) PMID:35820914
- SPOM_SPAC343.20: SPAC343.20delta (deletion, competitive growth assay) PMID:35820914
- set6: set6delta (deletion, cell growth assay) PMID:34250083
- SPOM_SPAC26F1.08C: SPAC26F1.08cdelta (deletion, cell growth assay) PMID:34250083; SPAC26F1.08cdelta (deletion, competitive growth assay) PMID:35820914
- pex13: pex13delta (deletion, cell growth assay) PMID:34250083
- erv14: erv14delta (deletion, cell growth assay) PMID:34250083; erv14delta (deletion, competitive growth assay) PMID:35820914
- lsg1: lsg1delta (deletion, cell growth assay) PMID:34250083
- SPOM_SPAC1786.04 (uncharacterized protein): SPAC1786.04delta (deletion, competitive growth assay) PMID:35820914
- iss9: iss9delta (deletion, cell growth assay) PMID:34250083
- adh1: adh1delta (deletion, cell growth assay) PMID:34250083; adh1delta (deletion, cell growth assay) PMID:34984977
- SPOM_SPAC22F8.05: SPAC22F8.05delta (deletion, cell growth assay) PMID:34250083
- ric1: ric1delta (deletion, cell growth assay) PMID:34250083
- yip12: yip12delta (deletion, cell growth assay) PMID:34250083
- not3: not3delta (deletion, cell growth assay) PMID:34250083
- rqt2: rqt2delta (deletion, cell growth assay) PMID:34250083
- ssr4: ssr4delta (deletion, cell growth assay) PMID:34250083
- pht1: pht1delta (deletion, cell growth assay) PMID:34984977
- rqt3: rqt3delta (deletion, cell growth assay) PMID:34250083
- ilv5: ilv5delta (deletion, cell growth assay) PMID:34250083
- cue2: cue2delta (deletion, cell growth assay) PMID:34250083
- trm8: trm8delta (deletion, cell growth assay) PMID:34250083
- pmc3: pmc3delta (deletion, cell growth assay) PMID:34250083
- syj1: syj1delta (deletion, cell growth assay) PMID:34250083
- rdp1 (RNA-directed RNA polymerase (RDRC) Rdp1): rdp1delta (deletion, cell growth assay) PMID:34250083
- cmk2: cmk2delta (deletion, competitive growth assay) PMID:35820914
- rpl502: rpl502delta (deletion, cell growth assay) PMID:34250083
- vma3: vma3delta (deletion, cell growth assay) PMID:23521895
- nus1: nus1delta (deletion, cell growth assay) PMID:34250083
- pub1: pub1delta (deletion, cell growth assay) PMID:34250083
- pam17: pam17delta (deletion, cell growth assay) PMID:34250083
- rad16: rad16delta (deletion, cell growth assay) PMID:34250083
- phb1: phb1delta (deletion, cell growth assay) PMID:34250083; phb1delta (deletion, competitive growth assay) PMID:35820914
- SPOM_SPAC521.03: SPAC521.03delta (deletion, cell growth assay) PMID:34250083
- srk1: srk1delta (deletion, cell growth assay) PMID:34250083
- lat1: lat1delta (deletion, cell growth assay) PMID:34250083
- SPOM_SPAC869.03C: SPAC869.03cdelta (deletion, competitive growth assay) PMID:35820914
- ypt71: ypt71delta (deletion, cell growth assay) PMID:34250083
- vps45: vps45delta (deletion, cell growth assay) PMID:34250083
- fsc1: fsc1delta (deletion, cell growth assay) PMID:34250083
- pmr1: pmr1delta (deletion, cell growth assay) PMID:34250083
- gde1 (glycerophosphoryl diester phosphodiesterase Gde1): gde1delta (deletion, cell growth assay) PMID:34250083
- psi1: psi1delta (deletion, cell growth assay) PMID:34250083
- klp6: klp6delta (deletion, cell growth assay) PMID:34250083
- lcf1: lcf1-G457E (amino_acid_mutation, Not assayed or wild type, cell growth assay) PMID:12684881; lcf1-E4 (amino_acid_mutation, Not assayed or wild type, cell growth assay) PMID:12684881; lcf1-W344->stop (partial_amino_acid_deletion, Not assayed or wild type, cell growth assay) PMID:12684881; 8 more
- les1: les1delta (deletion, cell growth assay) PMID:34250083
- pas1: pas1delta (deletion, cell growth assay) PMID:34250083
- rox3: rox3delta (deletion, cell growth assay) PMID:34250083
- SPOM_SPBC23G7.13C: SPBC23G7.13cdelta (deletion, cell growth assay) PMID:34250083
- pab2: pab2delta (deletion, cell growth assay) PMID:34250083
- pan2: pan2delta (deletion, cell growth assay) PMID:34250083
- ers1: ers1delta (deletion, cell growth assay) PMID:34250083
- SPOM_SPAC1805.10: ccz1delta (deletion, competitive growth assay) PMID:35820914
- pet1: pet1delta (deletion, cell growth assay) PMID:34250083
- bye1: bye1delta (deletion, cell growth assay) PMID:34250083
- swi6: swi6delta (deletion, cell growth assay) PMID:34250083; swi6delta (deletion, cell growth assay) PMID:19158664
- erd1: erd1delta (deletion, cell growth assay) PMID:34250083
- tea3: tea3delta (deletion, cell growth assay) PMID:34250083
- vtc4: vtc4delta (deletion, cell growth assay) PMID:34250083
- cdr1: cdr1delta (deletion, cell growth assay) PMID:34250083
- SPOM_SPCC777.03C: SPCC777.03cdelta (deletion, cell growth assay) PMID:34250083
- urk1: urk1delta (deletion, cell growth assay) PMID:34250083
- acp2: acp2delta (deletion, cell growth assay) PMID:34250083
- mug94: mug94delta (deletion, cell growth assay) PMID:34250083
- SPOM_SPCC777.12C: SPCC777.12cdelta (deletion, cell growth assay) PMID:34250083
- tsc2: tsc2delta (deletion, cell growth assay) PMID:34250083
- pdh1: pdh1delta (deletion, cell growth assay) PMID:34250083
- SPOM_SPAC8E11.05C: laa2delta (deletion, cell growth assay) PMID:34250083; laa2delta (deletion, competitive growth assay) PMID:35820914
- omt2: omt2delta (deletion, cell growth assay) PMID:34250083
- sds21: sds21delta (deletion, cell growth assay) PMID:34250083
- msp1: msp1delta (deletion, cell growth assay) PMID:23521895
- mid2: mid2delta (deletion, cell growth assay) PMID:34250083
- sde2: sde2delta (deletion, cell growth assay) PMID:34250083
- lsc2: lsc2delta (deletion, cell growth assay) PMID:34250083
- xrc4: xrc4delta (deletion, cell growth assay) PMID:34250083
- apq12 (nuclear membrane organization protein Apq12): apq12delta (deletion, cell growth assay) PMID:34250083
- eaf7: eaf7delta (deletion, cell growth assay) PMID:34250083
- yar1: yar1delta (deletion, cell growth assay) PMID:34250083
- blt1: blt1delta (deletion, cell growth assay) PMID:34250083
- tsr402: tsr402delta (deletion, cell growth assay) PMID:34250083
- atg3: atg3delta (deletion, cell growth assay) PMID:34250083
- dao1: dao1delta (deletion, cell growth assay) PMID:34250083
- uba42: uba42delta (deletion, cell growth assay) PMID:34250083
- sip1: sip1delta (deletion, cell growth assay) PMID:34250083
- dis2: dis2delta (deletion, cell growth assay) PMID:34250083
- hem14: hem14delta (deletion, cell growth assay) PMID:34250083
- SPOM_SPCC569.04: SPCC569.04delta (deletion, cell growth assay) PMID:34250083
- psl1: psl1delta (deletion, cell growth assay) PMID:34250083; psl1delta (deletion, cell growth assay) PMID:23874875
- ubp14: ubp14delta (deletion, cell growth assay) PMID:34250083
- mtx1: mtx1delta (deletion, cell growth assay) PMID:34250083
- sal3: sal3delta (deletion, cell growth assay) PMID:34250083; sal3delta (deletion, competitive growth assay) PMID:35820914
- ppa3: ppa3delta (deletion, cell growth assay) PMID:34250083
- SPOM_SPCC320.03: rgt1delta (deletion, cell growth assay) PMID:34250083
- lsc1: lsc1delta (deletion, cell growth assay) PMID:34250083
- hhp1: hhp1delta (deletion, cell growth assay) PMID:34250083
- SPOM_SPAC1705.02: SPAC1705.02delta (deletion, cell growth assay) PMID:34250083
- rpn10: rpn10delta (deletion, cell growth assay) PMID:34250083
- vcx1: vcx1delta (deletion, cell growth assay) PMID:34250083
- pex6: pex6delta (deletion, cell growth assay) PMID:34250083
- thi201: thi201delta (deletion, cell growth assay) PMID:34250083
- pku80: pku80delta (deletion, cell growth assay) PMID:34250083
- red1: red1delta (deletion, cell growth assay) PMID:34250083
- pop1: pop1delta (deletion, cell growth assay) PMID:9472077
- dca7 (WD repeat-containing protein): dca7delta (deletion, cell growth assay) PMID:34250083
- atg9: atg9delta (deletion, cell growth assay) PMID:34250083
- zta1: zta1delta (deletion, competitive growth assay) PMID:35820914
- scd2: scd2delta (deletion, cell growth assay) PMID:34250083
- cmr2 (AMP binding enzyme): cmr2delta (deletion, cell growth assay) PMID:34250083
- sgt2: sgt2delta (deletion, cell growth assay) PMID:34250083
- nde1: nde1delta (deletion, cell growth assay) PMID:34250083
- ima1: ima1delta (deletion, cell growth assay) PMID:34250083
- bag101: bag101delta (deletion, cell growth assay) PMID:34250083
- prt1: prt1delta (deletion, competitive growth assay) PMID:35820914
- cnx1: cnx1-lumTM (unknown, Not assayed or wild type, cell growth assay) PMID:25803873; cnx1-mini (partial_amino_acid_deletion, Not assayed or wild type, cell growth assay) PMID:25803873
- arp42: arp42delta (deletion, cell growth assay) PMID:34250083
- SPOM_SPAC56E4.03: SPAC56E4.03delta (deletion, cell growth assay) PMID:34250083
- nbs1: nbs1delta (deletion, cell growth assay) PMID:34250083
- pom34: pom34delta (deletion, cell growth assay) PMID:34250083
- duf89: duf89delta (deletion, cell growth assay) PMID:34250083
- ubr1: ubr1delta (deletion, cell growth assay) PMID:34250083
- gos1: gos1delta (deletion, cell growth assay) PMID:34250083
- trm5: trm5delta (deletion, cell growth assay) PMID:34250083
- SPOM_SPBC21B10.08C: SPBC21B10.08cdelta (deletion, competitive growth assay) PMID:35820914
- mtg1: mtg1delta (deletion, cell growth assay) PMID:34250083; mtg1delta (deletion, cell growth assay) PMID:34984977; mtg1delta (deletion, competitive growth assay) PMID:35820914
- leu3: leu3delta (deletion, cell growth assay) PMID:34250083; leu3delta (deletion, competitive growth assay) PMID:35820914
- mgr2: mgr2delta (deletion, cell growth assay) PMID:34250083
- gas5: gas5delta (deletion, cell growth assay) PMID:34250083
- sdh1: sdh1delta (deletion, cell growth assay) PMID:34250083; sdh1delta (deletion, cell growth assay) PMID:34984977; sdh1delta (deletion, cell growth assay) PMID:24463365; 1 more
- ctu2: ctu2delta (deletion, cell growth assay) PMID:34250083
- SPOM_SPBC18E5.10: SPBC18E5.10delta (deletion, cell growth assay) PMID:34250083
- rik1: rik1delta (deletion, cell growth assay) PMID:34250083
- pex3: pex3delta (deletion, cell growth assay) PMID:34250083
- ada2: ada2delta (deletion, cell growth assay) PMID:34250083
- ucp6: ucp6delta (deletion, cell growth assay) PMID:34250083
- oxs1: oxs1delta (deletion, competitive growth assay) PMID:35820914
- ups2: ups2delta (deletion, cell growth assay) PMID:34250083
- fsf1 (sideroflexin Fsf1): fsf1delta (deletion, cell growth assay) PMID:34250083
- ubc16: pex4delta (deletion, cell growth assay) PMID:34250083
- glc8: glc8delta (deletion, cell growth assay) PMID:34250083
- coq6 (monooxygenase Coq6): coq6delta (deletion, cell growth assay) PMID:34250083; coq6delta (deletion, cell growth assay) PMID:24911838
- mms19: mms19delta (deletion, cell growth assay) PMID:34250083
- trm82: trm82delta (deletion, cell growth assay) PMID:34250083
- ubc13: ubc13delta (deletion, cell growth assay) PMID:34250083; ubc13delta (deletion, competitive growth assay) PMID:35820914
- rif1: rif1delta (deletion, cell growth assay) PMID:34250083
- SPOM_SPAPJ691.02 (yippee-like protein): moh1delta (deletion, cell growth assay) PMID:34250083
- git1: git1delta (deletion, cell growth assay) PMID:34250083
- atg43: atg43delta (deletion, cell growth assay) PMID:34250083; atg43-1 (partial_nucleotide_deletion, Not assayed or wild type, Other) PMID:35820914
- pka1 (cAMP-dependent protein kinase catalytic subunit Pka1): pka1delta (deletion, cell growth assay) PMID:34250083
- slt1: slt1delta (deletion, cell growth assay) PMID:34250083
- mic19: mic19delta (deletion, cell growth assay) PMID:34250083
- gga22: gga22delta (deletion, cell growth assay) PMID:34250083
- rpp101: rpp101delta (deletion, cell growth assay) PMID:34250083
- lcb4: lcb4delta (deletion, cell growth assay) PMID:34250083
- syt22: syt22delta (deletion, cell growth assay) PMID:34250083
- gpd2: gpd2delta (deletion, cell growth assay) PMID:34250083; gpd2delta (deletion, cell growth assay) PMID:34984977
- put2: put2delta (deletion, cell growth assay) PMID:34250083
- kti12: kti12delta (deletion, cell growth assay) PMID:34250083
- cid14: cid14delta (deletion, cell growth assay) PMID:34250083
- ppk32: ppk32delta (deletion, cell growth assay) PMID:34250083
- tpp1: tpp1delta (deletion, cell growth assay) PMID:34250083; tpp1delta (deletion, cell growth assay) PMID:34984977
- ssu72: ssu72delta (deletion, cell growth assay) PMID:34250083
- gld1 (glycerol dehydrogenase Gld1): gld1delta (deletion, cell growth assay) PMID:34250083; gld1delta (deletion, cell growth assay) PMID:34984977
- pdc201: pdc201delta (deletion, cell growth assay) PMID:34250083; pdc201delta (deletion, cell growth assay) PMID:25102102
- wdr44: wdr44delta (deletion, cell growth assay) PMID:34984977
- SPOM_SPCC330.07C: SPCC330.07cdelta (deletion, cell growth assay) PMID:34250083
- tgp1: tgp1delta (deletion, cell growth assay) PMID:34250083
- fmp40: sel0delta (deletion, cell growth assay) PMID:34250083
- gsk3: gsk3delta (deletion, cell growth assay) PMID:34250083; gsk3delta (deletion, competitive growth assay) PMID:35820914; gsk3delta (deletion, cell growth assay) PMID:28281664
- trm10: trm10delta (deletion, cell growth assay) PMID:34250083
- bdc1: bdc1delta (deletion, cell growth assay) PMID:34250083
- SPOM_SPAC27E2.11C: SPAC27E2.11cdelta (deletion, cell growth assay) PMID:34250083
- coq4: coq4delta (deletion, cell growth assay) PMID:34250083; coq4delta (deletion, cell growth assay) PMID:18665268; coq4delta (deletion, competitive growth assay) PMID:35820914; 1 more
- sno1: sno1delta (deletion, cell growth assay) PMID:34250083
- rdi1 (Rho GDP dissociation inhibitor Rdi1): rdi1delta (deletion, cell growth assay) PMID:34250083
- ibp1: ibp1delta (deletion, cell growth assay) PMID:34250083
- cbs2: cbs2delta (deletion, cell growth assay) PMID:34250083
- csr103: csr103delta (deletion, cell growth assay) PMID:34250083
- atg10: atg10delta (deletion, cell growth assay) PMID:34250083
- SPOM_SPBC3E7.07C: SPBC3E7.07cdelta (deletion, cell growth assay) PMID:34250083
- alg9: alg9delta (deletion, cell growth assay) PMID:34250083
- scr1: scr1delta (deletion, cell growth assay) PMID:41154583
- oca2: oca2delta (deletion, cell growth assay) PMID:34250083
- ilv1: ilv1delta (deletion, cell growth assay) PMID:34250083
- SPOM_SPBC1778.09: SPBC1778.09delta (deletion, cell growth assay) PMID:34250083
- cap1: cap1delta (deletion, cell growth assay) PMID:34250083
- SPOM_SPAC926.06C: SPAC926.06cdelta (deletion, cell growth assay) PMID:34250083
- tgs1: tgs1delta (deletion, cell growth assay) PMID:34250083
- SPOM_SPAC227.17C: rea1delta (deletion, cell growth assay) PMID:34250083; rea1delta (deletion, cell growth assay) PMID:34984977
- dsk2: dsk2delta (deletion, cell growth assay) PMID:34250083
- ucp12: ucp12delta (deletion, cell growth assay) PMID:34250083
- dlc2: dlc2delta (deletion, cell growth assay) PMID:34250083
- SPOM_SPAC1805.14: SPAC1805.14delta (deletion, cell growth assay) PMID:34250083
- csm1: csm1delta (deletion, cell growth assay) PMID:34250083
- arg6: arg6delta (deletion, cell growth assay) PMID:34250083
- cox5: cox5delta (deletion, cell growth assay) PMID:34250083
- met8: met8delta (deletion, cell growth assay) PMID:34250083
- cay1: cay1delta (deletion, cell growth assay) PMID:34250083
- rxt2: rxt2delta (deletion, cell growth assay) PMID:34250083
- pxr1: pxr1delta (deletion, cell growth assay) PMID:34250083
- mhf1: mhf1delta (deletion, cell growth assay) PMID:34250083
- pek1: pek1delta (deletion, competitive growth assay) PMID:35820914
- snx12: snx12delta (deletion, cell growth assay) PMID:34250083; snx12delta (deletion, competitive growth assay) PMID:35820914
- xks1: xks1delta (deletion, cell growth assay) PMID:34250083
- SPOM_SPBC18H10.05: SPBC18H10.05delta (deletion, cell growth assay) PMID:34250083
- csn4: csn4delta (deletion, cell growth assay) PMID:34250083
- SPOM_SPBC215.01 (GTPase-activating protein): gyp4delta (deletion, cell growth assay) PMID:34250083
- aim22: aim22delta (deletion, cell growth assay) PMID:34250083
- rad52: rad52delta (deletion, cell growth assay) PMID:34250083; rad52delta (deletion, cell growth assay) PMID:31833215
- hob3: hob3delta (deletion, cell growth assay) PMID:34250083
- SPOM_SPCC663.08C: SPCC663.08cdelta (deletion, cell growth assay) PMID:34250083
- rec25: rec25delta (deletion, competitive growth assay) PMID:35820914
- rsc1: rsc1delta (deletion, cell growth assay) PMID:34250083
- vps10: vps10delta (deletion, cell growth assay) PMID:34250083
- fkh1: fkh1delta (deletion, cell growth assay) PMID:23551936
- SPOM_SPAC2H10.01: SPAC2H10.01delta (deletion, cell growth assay) PMID:34250083
- cid12: cid12delta (deletion, cell growth assay) PMID:34250083
- fah2: fah2delta (deletion, cell growth assay) PMID:34250083; fah2delta (deletion, competitive growth assay) PMID:35820914
- ste20: ste20delta (deletion, cell growth assay) PMID:28281664
- rhp26: rhp26delta (deletion, cell growth assay) PMID:34250083
- ugp1: ugp1delta (deletion, cell growth assay) PMID:34250083
- alg3: alg3delta (deletion, cell growth assay) PMID:34250083
- vps11: vps11delta (deletion, cell growth assay) PMID:34250083
- SPOM_SPBC1921.04C: SPBC1921.04cdelta (deletion, cell growth assay) PMID:34250083
- vps17: vps17delta (deletion, cell growth assay) PMID:34250083
- liz1: liz1delta (deletion, cell growth assay) PMID:34250083
- SPOM_SPCC16C4.04: pex26delta (deletion, cell growth assay) PMID:34250083
- met14 (adenylyl-sulfate kinase): met14delta (deletion, cell growth assay) PMID:34250083
- elp1: elp1delta (deletion, cell growth assay) PMID:34250083
- ubi3: ubi3delta (deletion, cell growth assay) PMID:34250083
- pxd1: pxd1delta (deletion, competitive growth assay) PMID:35820914
- csx1: csx1delta (deletion, competitive growth assay) PMID:35820914
- rpp102: rpp102delta (deletion, cell growth assay) PMID:34250083
- vps28: vps28delta (deletion, cell growth assay) PMID:34250083
- clr3: clr3delta (deletion, cell growth assay) PMID:34250083
- sti1: sti1delta (deletion, cell growth assay) PMID:34250083
- rsc4: rsc4delta (deletion, cell growth assay) PMID:34250083; rsc4delta (deletion, cell growth assay) PMID:7565614
- bop1: bop1delta (deletion, cell growth assay) PMID:34250083
- upf3: upf3delta (deletion, cell growth assay) PMID:34250083; upf3delta (deletion, competitive growth assay) PMID:35820914
- rad24: rad24delta (deletion, competitive growth assay) PMID:35820914
- glm2: glm2delta (deletion, cell growth assay) PMID:34250083
- nce103: nce103delta (deletion, cell growth assay) PMID:34250083
- kgd2: kgd2delta (deletion, cell growth assay) PMID:34250083
- fab1: fab1delta (deletion, cell growth assay) PMID:34250083
- mug146: mug146delta (deletion, cell growth assay) PMID:34250083; mug146delta (deletion, competitive growth assay) PMID:35820914
- SPOM_SPAC683.03: SPAC683.03delta (deletion, cell growth assay) PMID:34250083
- ted1: ted1delta (deletion, cell growth assay) PMID:34250083
- dom34: dom34delta (deletion, cell growth assay) PMID:34250083
- trm9: trm9delta (deletion, cell growth assay) PMID:34250083
- ebs1: esl1delta (deletion, cell growth assay) PMID:34250083; esl1delta (deletion, competitive growth assay) PMID:35820914
- rok1: rok1delta (deletion, cell growth assay) PMID:34250083
- dsc4: dsc4delta (deletion, cell growth assay) PMID:34250083; dsc4delta (deletion, competitive growth assay) PMID:35820914
- btf3: btf3delta (deletion, cell growth assay) PMID:34250083
- alp14: alp14delta (deletion, cell growth assay) PMID:34250083
- mdh1: mdh1delta (deletion, cell growth assay) PMID:34250083
- SPOM_SPBC24C6.09C: SPBC24C6.09cdelta (deletion, competitive growth assay) PMID:35820914
- gar2: gar2delta (deletion, cell growth assay) PMID:34250083
- tbc13: tbc13delta (deletion, cell growth assay) PMID:34250083
- izh3: izh3delta (deletion, cell growth assay) PMID:34250083
- lys2: lys2delta (deletion, cell growth assay) PMID:34250083
- pex1: pex1delta (deletion, cell growth assay) PMID:34250083
- emc6 (protein Emc6): emc6delta (deletion, cell growth assay) PMID:34250083
- SPOM_SPAC10F6.14C: SPAC10F6.14cdelta (deletion, cell growth assay) PMID:34250083
- ada1: ada1delta (deletion, cell growth assay) PMID:34250083
- atp10: atp10delta (deletion, cell growth assay) PMID:34250083
- saf5: saf5delta (deletion, cell growth assay) PMID:34250083
- SPOM_SPBC25B2.10 (Usp (universal stress protein) family protein): cru1delta (deletion, cell growth assay) PMID:34250083
- coq11: coq11delta (deletion, cell growth assay) PMID:34250083
- omh1: omh1delta (deletion, cell growth assay) PMID:34250083
- vps26: vps26delta (deletion, cell growth assay) PMID:34250083
- car1: car1delta (deletion, cell growth assay) PMID:34250083
- tra1: tra1delta (deletion, cell growth assay) PMID:34250083
- lsb5: lsb5delta (deletion, cell growth assay) PMID:34250083
- rps602: rps602delta (deletion, cell growth assay) PMID:34250083
- cdt2: cdt2delta (deletion, cell growth assay) PMID:34250083
- sir2 (histone deacetylase, Sirtuin family, NAD-dependent Sir2): sir2delta (deletion, cell growth assay) PMID:17986764
- ccc2: ccc2delta (deletion, cell growth assay) PMID:34250083
- csr101: csr101delta (deletion, cell growth assay) PMID:34250083
- SPOM_SPBC405.03C: SPBC405.03cdelta (deletion, cell growth assay) PMID:34250083
- clr2: clr2delta (deletion, cell growth assay) PMID:34250083
- ogm1: ogm1delta (deletion, cell growth assay) PMID:34250083
- fin1: fin1delta (deletion, cell growth assay) PMID:34250083
- kap114: kap114delta (deletion, cell growth assay) PMID:34250083
- elc1: elc1delta (deletion, cell growth assay) PMID:34250083
- lys1: lys1delta (deletion, cell growth assay) PMID:34250083
- mpc1: mpc1delta (deletion, cell growth assay) PMID:34250083; mpc1delta (deletion, cell growth assay) PMID:24463365
- uge1: uge1delta (deletion, cell growth assay) PMID:34250083
- ccs1: ccs1delta (deletion, cell growth assay) PMID:34250083
- emi5: sdh5delta (deletion, cell growth assay) PMID:34250083
- SPOM_SPAC22G7.03: SPAC22G7.03delta (deletion, cell growth assay) PMID:34250083
- SPOM_SPBC17A3.05C: SPBC17A3.05cdelta (deletion, cell growth assay) PMID:34250083
- rpm2: rpm2delta (deletion, cell growth assay) PMID:34250083
- SPOM_SPAC607.02C: SPAC607.02cdelta (deletion, cell growth assay) PMID:34250083
- SPOM_SPCC613.08 (cyclin-dependent kinase regulator): SPCC613.08delta (deletion, cell growth assay) PMID:34250083
- dnf2 (phospholipid-transporting ATPase): dnf2delta (deletion, cell growth assay) PMID:34250083; dnf2delta (deletion, competitive growth assay) PMID:35820914
- sro7: sro7delta (deletion, cell growth assay) PMID:34250083

Further genes annotated to more specific terms (8):
sck1, aal1, rpl1901, hsp3101, hsp3102, hsp3105, hsp3104, hsp3103
